Relations of Homo sapiens TSNAXIP1 in MSigDB transcription factor motif sets, through Pathway Commons

TSNAXIP1 has its expression controlled by JUN; MAZ; PPARA; REL; RELA; RFX1; SP1.